carcinoma
Saccharomyces cerevisiae S288C, Alliance of Genome Resources disease annotations

A cell type cancer that has material basis in abnormally proliferating cells derives from epithelial cells.

Identifier: DOID:305
Synonyms: anaplastic carcinoma; anaplastic carcinomas; Carcinomas; Carcinomatoses; Carcinomatosis; epithelial cancer
Parent terms: is a cell type cancer; is a Glandular and Epithelial Neoplasms
Child terms with annotated genes: small cell carcinoma (20); salivary gland carcinoma (1); colorectal carcinoma (57); adenoid cystic carcinoma (5); tongue carcinoma (1); prostate carcinoma (34); esophageal carcinoma (39); vulva carcinoma (1); colon carcinoma (25); parathyroid carcinoma (2); head and neck carcinoma (10); squamous cell carcinoma (84); neuroendocrine carcinoma (23); ovary epithelial cancer (30); glottis carcinoma (1); laryngeal carcinoma (8); transitional cell carcinoma (25); endometrial carcinoma (34); cervix carcinoma (6); adenocarcinoma (287); embryonal carcinoma (2); skin carcinoma (5); breast carcinoma (56); bronchus carcinoma (112); lung carcinoma (113); thyroid gland carcinoma (19); ovarian carcinoma (17); bladder carcinoma (5); sarcomatoid carcinoma (1); renal carcinoma (72); large cell carcinoma (2); bile duct carcinoma (30); pancreatic carcinoma (34); small intestine carcinoma (2); nasal cavity carcinoma (2); gallbladder carcinoma (4); stomach carcinoma (20); malignant cystadenoma (4); liver carcinoma (140); in situ carcinoma (30); nasopharynx carcinoma (14)
Further genes annotated only to more specific terms: 377
Evidence codes: IEA electronic annotation; ISS sequence or structural similarity

Associated genes (25):
- ERS1 (cystinosin-like protein ERS1): implicated, ISS based on SLC16A1 (Hsa) PMID:25860149
- HUL4 (putative E3 ubiquitin-protein ligase HUL4): implicated via orthology, IEA based on UBE3A (Hsa)
- MSC2 (metal cation transporter MSC2): implicated via orthology, IEA based on ZnT86D (Dme)
- MSG5 (tyrosine/serine/threonine protein phosphatase MSG5): implicated via orthology, IEA based on puc (Dme)
- OLE1 (stearoyl-CoA 9-desaturase): implicated via orthology, IEA based on Scd (Rno)
- PEP12 (SNAP receptor PEP12): implicated via orthology, IEA based on Syx7 (Dme)
- PHO23 (Pho23p): implicated via orthology, IEA based on CG7379 (Dme)
- PHO8 (alkaline phosphatase PHO8): implicated, ISS based on ALPG (Hsa) PMID:25860149
- PKC1 (protein kinase C): implicated via orthology, IEA based on Prkcz (Rno), aPKC (Dme)
- RAS1 (Ras family GTPase RAS1): implicated via orthology, IEA based on Ras64B (Dme), Ras85D (Dme)
- RAS2 (Ras family GTPase RAS2): implicated via orthology, IEA based on Ras64B (Dme), Ras85D (Dme)
- RLM1 (Rlm1p): implicated via orthology, IEA based on Mef2 (Dme)
- RPL14A (60S ribosomal protein eL14 RPL14A): implicated via orthology, IEA based on RpL14 (Dme)
- RPL14B (60S ribosomal protein eL14 RPL14B): implicated via orthology, IEA based on RpL14 (Dme)
- SCH9 (serine/threonine protein kinase SCH9): implicated via orthology, IEA based on Akt (Dme)
- SDP1 (mitogen-activated protein kinase tyrosine protein phosphatase SDP1): implicated via orthology, IEA based on puc (Dme)
- SMP1 (Smp1p): implicated via orthology, IEA based on Mef2 (Dme)
- SRO7 (Rab GTPase-binding protein SRO7): implicated via orthology, IEA based on l(2)gl (Dme)
- SRO77 (putative Rab GTPase-binding protein SRO77): implicated via orthology, IEA based on l(2)gl (Dme)
- STP22 (ubiquitin-binding ESCRT-I subunit protein STP22): implicated via orthology, IEA based on TSG101 (Dme)
- VAM3 (SNAP receptor VAM3): implicated via orthology, IEA based on Syx7 (Dme)
- VPS21 (Rab family GTPase VPS21): implicated via orthology, IEA based on Rab5 (Dme)
- VPS25 (ESCRT-II subunit protein VPS25): implicated via orthology, IEA based on Vps25 (Dme)
- YPT52 (Rab family GTPase YPT52): implicated via orthology, IEA based on Rab5 (Dme)
- YPT53 (Rab family GTPase YPT53): implicated via orthology, IEA based on Rab5 (Dme)
